# exocrine pancreas development

Organism: Danio rerio
Source: FishEnrichr library Phenotype GeneRIF
Set type: genes linked to the term through PubMed papers that mention both

Genes (11):
- ptf1a (pancreas associated transcription factor 1a)
- met (MET proto-oncogene, receptor tyrosine kinase)
- jag2b (jagged canonical Notch ligand 2b)
- leg1.1 (liver-enriched gene 1, tandem duplicate 1)
- lnx2b (ligand of numb-protein X 2b)
- cftr (CF transmembrane conductance regulator)
- nom1 (nucleolar protein with MIF4G domain 1)
- jag1b (jagged canonical Notch ligand 1b)
- epas1b (endothelial PAS domain protein 1b)
- lnx2a (ligand of numb-protein X 2a)
- nr5a2 (nuclear receptor subfamily 5, group A, member 2)
